microRNA set: voltage-gated potassium channel activity (GO:0005249)
Species: Rattus norvegicus
Database: miEAA, GO Annotations indirect mature

microRNAs (5):
rno-miR-1-3p, rno-miR-128-3p, rno-miR-133a-3p, rno-miR-146a-5p, rno-miR-223-3p
